# Hepacivirus C p7 protein

Organism: Homo sapiens
Source: Enrichr library Virus-Host PPI P-HIPSTer 2020
Set type: human proteins that interact, or are predicted to interact, with a virus or viral protein
Resource: http://phipster.org/

Genes (22):
- YWHAZ (tyrosine 3-monooxygenase/tryptophan 5-monooxygenase activation protein zeta)
- MDM2 (MDM2 proto-oncogene)
- STAT1 (signal transducer and activator of transcription 1)
- BAG3 (BAG cochaperone 3)
- B2M (beta-2-microglobulin)
- ESR1 (estrogen receptor 1)
- GRB2 (growth factor receptor bound protein 2)
- TRIM28 (tripartite motif containing 28)
- YWHAE (tyrosine 3-monooxygenase/tryptophan 5-monooxygenase activation protein epsilon)
- SRC (SRC proto-oncogene, non-receptor tyrosine kinase)
- YWHAQ (tyrosine 3-monooxygenase/tryptophan 5-monooxygenase activation protein theta)
- APP (amyloid beta precursor protein)
- VARS1 (valyl-tRNA synthetase 1)
- TICAM1 (TIR domain containing adaptor molecule 1)
- HSPA4 (heat shock protein family A (Hsp70) member 4)
- CUL3 (cullin 3)
- MAVS (mitochondrial antiviral signaling protein)
- MSN (moesin)
- CTNNB1 (catenin beta 1)
- STAT3 (signal transducer and activator of transcription 3)
- EP300 (EP300 lysine acetyltransferase)
- EZR (ezrin)
